microRNA set: RP11-60I3.5
Species: Homo sapiens
Database: miEAA, NPInter mature

microRNAs (8):
- hsa-miR-136-3p
- hsa-miR-205-5p
- hsa-miR-21-3p
- hsa-miR-423-5p
- hsa-miR-425-5p
- hsa-miR-431-5p
- hsa-miR-489-3p
- hsa-miR-590-3p
